Organism: Mus musculus
Source: Mouse Genome Informatics, Mammalian Phenotype annotations of single-gene genotypes

Genes whose perturbation gives this phenotype (5):
- Mirc33: Mirc33<tm1.1Wtsi>/Mirc33<tm1.1Wtsi> PMID:30346946
- Scarb2 (scavenger receptor class B, member 2): Scarb2<tm1Psa>/Scarb2<tm1Psa> PMID:12620969
- Sgpl1 (sphingosine phosphate lyase 1): Sgpl1<Gt(OST58278)Lex>/Sgpl1<Gt(OST58278)Lex> PMID:19119317
- Upk2 (uroplakin 2): Upk2<tm1Tsun>/Upk2<tm1Tsun> PMID:15611339
- Upk3a (uroplakin 3A): Upk3a<tm1Tsun>/Upk3a<tm1Tsun> PMID:11085999

Further genes annotated to more specific terms (17):
Aga, Ahr, Cab39l, Cldn4, Dlg1, Esr2, Fstl1, Gata5, Htr3a, Itgb4, Lamc2, Lpar6, Mocos, Olah, Ppt2, Trp63, Upk1a

Phenotype: abnormal urothelium morphology
any structural anomaly of the epithelial lining of the lumen of the organs of the urinary tract
Identifier: MP:0003630
Parent terms: is a abnormal renal/urinary system morphology
Child terms with annotated genes: abnormal urinary bladder urothelium morphology (12); abnormal kidney pelvis urothelium morphology (2); abnormal ureter urothelium morphology (3); abnormal urethra urothelium morphology (2)
